Relations of Homo sapiens KRT14 in curated interaction databases, through Pathway Commons

KRT14 interacts with AAR2 (BioGRID) [PMID 28515276]; ABI2 (IntAct/BioGRID) [PMID 32296183]; ABI3 (IntAct/BioGRID) [PMID 32296183]; ACE2 (BioGRID) [PMID 36057605]; ACOT7 (BioGRID) [PMID 35008187]; ADGRG2 (HPRD) [PMID 15174051]; ADRA1B (HPRD) [PMID 15174051]; AGA (HPRD) [PMID 15174051]; AHSG (HPRD) [PMID 15174051]; ALB (IntAct/BioGRID/HPRD) [PMID 15174051]; AMOT (BioGRID) [PMID 32296183]; AMPD3 (HPRD) [PMID 15174051]; AP1M1 (HPRD) [PMID 15174051]; AP2M1 (BioGRID) [PMID 19380743]; AP4E1 (HPRD) [PMID 15174051]; APC (IntAct/BioGRID) [PMID 20936779]; APOA1 (HPRD) [PMID 15174051]; APOA2 (HPRD) [PMID 15174051]; APOA4 (HPRD) [PMID 15174051]; APOC1 (HPRD) [PMID 15174051]; APOC2 (HPRD) [PMID 15174051]; APOC3 (HPRD) [PMID 15174051]; APOE (HPRD) [PMID 15174051]; ARF1 (BioGRID) [PMID 35844135]; ARF5 (BioGRID) [PMID 35844135].
KRT14 interacts with ARHGAP24 (BioGRID) [PMID 36168627]; ARIH2 (BioGRID) [PMID 31253590]; ARL10 (BioGRID) [PMID 35844135]; ARL4D (BioGRID) [PMID 35844135]; ARL5B (BioGRID) [PMID 35844135]; ATM (HPRD) [PMID 15174051]; BBC3 (HPRD) [PMID 15174051]; BCAR1 (BioGRID) [PMID 33001583]; BFSP2 (IntAct/BioGRID) [PMID 32296183]; BTF3 (BioGRID) [PMID 33644029]; C1QBP (IntAct) [PMID 28565870]; C1orf116 (IntAct/BioGRID) [PMID 30021884]; CABLES1 (HPRD) [PMID 15174051]; CALCOCO1 (BioGRID) [PMID 33961781]; CAMTA1 (HPRD) [PMID 15174051]; CAND1 (IntAct/BioGRID) [PMID 21145461]; CBL (BioGRID) [PMID 19380743]; CCDC8 (BioGRID) [PMID 24711643, 31343991]; CCNB3 (IntAct/BioGRID) [PMID 30021884]; CDC45 (HPRD) [PMID 15174051]; CDCP1 (HPRD) [PMID 15174051]; CEP44 (HPRD) [PMID 15174051]; CFB (HPRD) [PMID 15174051]; CFD (HPRD) [PMID 15174051]; CFH (HPRD) [PMID 15174051].
KRT14 interacts with CFTR (IntAct) [PMID 36012204]; CHD3 (BioGRID) [PMID 28977666]; CHD4 (BioGRID) [PMID 28977666]; CHKB (HPRD) [PMID 15174051]; CLCA2 (HPRD) [PMID 15174051]; CNOT1 (HPRD) [PMID 15174051]; COPS5 (IntAct/BioGRID) [PMID 21145461]; CRB1 (HPRD) [PMID 15174051]; CRK (BioGRID) [PMID 19380743]; CROT (HPRD) [PMID 15174051]; CST3 (HPRD) [PMID 15174051]; CTSL (HPRD) [PMID 15174051]; CTTNBP2 (IntAct/BioGRID) [PMID 32296183]; CUL1 (IntAct/BioGRID) [PMID 21145461]; CUL2 (IntAct/BioGRID) [PMID 21145461]; CUL3 (IntAct/BioGRID) [PMID 21145461]; CUL4B (IntAct/BioGRID) [PMID 21145461]; CUL5 (IntAct/BioGRID) [PMID 21145461]; CUL7 (BioGRID) [PMID 24711643]; CYLD (BioGRID) [PMID 27591049]; DCD (HPRD) [PMID 15174051]; DCPS (BioGRID) [PMID 29478914]; DDRGK1 (BioGRID) [PMID 32807901]; DDX24 (BioGRID) [PMID 35864588]; DDX39B (BioGRID) [PMID 32989256].
KRT14 interacts with DDX3X (BioGRID) [PMID 34445801]; DERL1 (HPRD) [PMID 15174051]; DGKG (HPRD) [PMID 15174051]; DICER1 (HPRD) [PMID 15174051]; DMD (HPRD) [PMID 15174051]; DPP4 (BioGRID) [PMID 34709727]; E2F3 (IntAct) [PMID 22157815]; EFTUD2 (BioGRID) [PMID 28515276]; EGFR (IntAct) [PMID 15657067]; EIF3F (BioGRID) [PMID 31527668]; EIF4A3 (IntAct/BioGRID) [PMID 23084401]; EMC4 (BioGRID) [PMID 27342126]; ENKD1 (IntAct/BioGRID) [PMID 32296183]; EPPK1 (BioGRID) [PMID 33961781]; EPS15 (BioGRID) [PMID 19380743]; EVPL (BioGRID) [PMID 22939629]; EZH2 (BioGRID) [PMID 36517590]; F2 (HPRD) [PMID 15174051]; F7 (HPRD) [PMID 15174051]; FAF1 (BioGRID) [PMID 28443643]; FBP1 (BioGRID) [PMID 32041737]; FGA (HPRD) [PMID 15174051]; FGD5 (BioGRID) [PMID 33762435]; FHIP2A (IntAct) [PMID 34882091]; FN1 (HPRD) [PMID 15174051].
KRT14 interacts with FZR1 (BioGRID) [PMID 33306668]; GABARAP (IntAct) [PMID 20562859]; GABARAPL1 (IntAct) [PMID 20562859]; GABARAPL2 (IntAct) [PMID 20562859]; GABBR1 (HPRD) [PMID 15174051]; GAN (BioGRID) [PMID 33961781]; GARIN5B (HPRD) [PMID 15174051]; GAS8 (IntAct/BioGRID) [PMID 32296183]; GCN1 (HPRD) [PMID 15174051]; GFAP (HPRD) [PMID 15174051]; GJC2 (HPRD) [PMID 15174051]; GRAP2 (HPRD) [PMID 15174051]; GRB2 (BioGRID) [PMID 19380743]; GSN (HPRD) [PMID 15174051]; HDAC2 (BioGRID) [PMID 30737378]; HDAC6 (BioGRID) [PMID 35676659]; HEXIM1 (BioGRID) [PMID 29845934]; HGS (IntAct/BioGRID) [PMID 32296183]; HNRNPA1 (BioGRID) [PMID 25324306]; HNRNPA1L2 (BioGRID) [PMID 33961781]; HNRNPC (BioGRID) [PMID 22939629]; HNRNPU (BioGRID) [PMID 22939629]; HP (HPRD) [PMID 15174051]; HPX (HPRD) [PMID 15174051]; HSPA5 (IntAct/BioGRID) [PMID 21988832].
KRT14 interacts with IGDCC4 (HPRD) [PMID 15174051]; IGHA1 (IntAct) [PMID 15174051]; IGHG1 (IntAct/HPRD) [PMID 15174051]; IGKC (HPRD) [PMID 15174051]; INA (BioGRID) [PMID 33961781]; INPPL1 (BioGRID) [PMID 19380743]; INSIG1 (BioGRID) [PMID 32322062]; IQCB1 (BioGRID) [PMID 21565611]; ITGA2 (HPRD) [PMID 15174051]; ITGB5 (HPRD) [PMID 15174051]; ITIH1 (HPRD) [PMID 15174051]; JARID2 (HPRD) [PMID 15174051]; KCNMA1 (HPRD) [PMID 15174051]; KIFC3 (IntAct/BioGRID) [PMID 32296183]; KLK3 (HPRD) [PMID 15174051]; KRT1 (IntAct/BioGRID/HPRD) [PMID 15174051, 32296183]; KRT10 (HPRD) [PMID 15174051]; KRT13 (HPRD) [PMID 15174051]; KRT16 (HPRD) [PMID 15174051]; KRT17 (BioGRID) [PMID 29859926]; KRT3 (IntAct/BioGRID) [PMID 22939629, 32296183]; KRT5 (IntAct/DIP/BioGRID/HPRD) [PMID 8636216, 10852826, 15174051, 22705788, 22939629]; KRT6A (HPRD) [PMID 15174051]; KRT6B (HPRD) [PMID 15174051]; KRT6C (IntAct/BioGRID) [PMID 32296183].
KRT14 interacts with KRT72 (IntAct/BioGRID) [PMID 32296183]; KRT78 (IntAct/BioGRID) [PMID 32296183]; KRT79 (IntAct/BioGRID) [PMID 32296183]; KRT80 (IntAct/BioGRID) [PMID 32296183]; KRT81 (IntAct/BioGRID) [PMID 32296183]; KRT86 (IntAct/BioGRID) [PMID 32296183]; KRT9 (HPRD) [PMID 15174051]; LARP7 (BioGRID) [PMID 29845934]; LAT (HPRD) [PMID 15174051]; LDB3 (HPRD) [PMID 15174051]; LRRC31 (BioGRID) [PMID 33005030]; LRRK2 (IntAct) [PMID 31046837]; MAGOH (BioGRID) [PMID 23084401]; MAP1LC3A (IntAct) [PMID 20562859]; MAP1LC3B (IntAct) [PMID 20562859]; MAPT (IntAct) [PMID 35063084]; MDM2 (IntAct/BioGRID) [PMID 17373842]; MEPCE (BioGRID) [PMID 29845934]; METTL14 (IntAct/BioGRID) [PMID 29507755]; METTL3 (IntAct/BioGRID) [PMID 29507755]; MIA2 (HPRD) [PMID 15174051]; MYC (BioGRID) [PMID 35013218]; MYCN (BioGRID) [PMID 35013218]; MYL4 (HPRD) [PMID 15174051]; NCOA3 (HPRD) [PMID 15174051].
KRT14 interacts with NEDD8 (IntAct/BioGRID) [PMID 21145461]; NEFL (BioGRID) [PMID 33961781]; NEFM (BioGRID) [PMID 33961781]; NKX2-1 (BioGRID) [PMID 28192407]; NLRC4 (HPRD) [PMID 15174051]; NPHS1 (HPRD) [PMID 15174051]; OBSL1 (BioGRID/HPRD) [PMID 15174051, 24711643, 31343991]; OIP5 (IntAct/BioGRID) [PMID 32296183]; OR2T6 (HPRD) [PMID 15174051]; OR3A2 (HPRD) [PMID 15174051]; OR8D2 (HPRD) [PMID 15174051]; PAGE4 (BioGRID) [PMID 32698014]; PALB2 (HPRD) [PMID 15174051]; PCDH1 (HPRD) [PMID 15174051]; PCED1B (HPRD) [PMID 15174051]; PCM1 (BioGRID) [PMID 33961781]; PDE4B (HPRD) [PMID 15174051]; PDZRN4 (HPRD) [PMID 15174051]; PEG3 (HPRD) [PMID 15174051]; PF4V1 (HPRD) [PMID 15174051]; PHGDH (BioGRID) [PMID 36147463]; PIAS1 (BioGRID) [PMID 34537242]; PIH1D1 (BioGRID) [PMID 28515276]; PIK3R2 (BioGRID) [PMID 19380743]; PKP1 (IntAct/BioGRID/HPRD) [PMID 10852826].
KRT14 interacts with PKP2 (IntAct) [PMID 10852826]; PLA2G4F (HPRD) [PMID 15174051]; PLAG1 (HPRD) [PMID 15174051]; PLEC (IntAct/BioGRID) [PMID 30021884, 33961781]; POU5F1 (BioGRID) [PMID 21151833]; POU6F2 (HPRD) [PMID 15174051]; PPBP (HPRD) [PMID 15174051]; PPP2R2B (IntAct) [PMID 19156129]; PRG4 (HPRD) [PMID 15174051]; PRKN (BioGRID) [PMID 35256949]; PRPF8 (BioGRID) [PMID 28515276]; PRPH (IntAct/BioGRID) [PMID 32296183]; PRSS3 (HPRD) [PMID 15174051]; PTEN (BioGRID) [PMID 15717329]; PTPRN2 (IntAct/BioGRID) [PMID 27880917]; PUS10 (IntAct/BioGRID) [PMID 32296183]; QTRT2 (HPRD) [PMID 15174051]; RANBP2 (HPRD) [PMID 15174051]; RANBP3 (HPRD) [PMID 15174051]; RC3H2 (BioGRID) [PMID 30209976]; RESF1 (HPRD) [PMID 15174051]; RET (BioGRID) [PMID 33961781]; RIN3 (IntAct/BioGRID) [PMID 32552912]; RLF (HPRD) [PMID 15174051]; RNF208 (BioGRID) [PMID 31862882].
KRT14 interacts with RNF31 (BioGRID) [PMID 27545878]; RNF8 (BioGRID) [PMID 35831895]; RPS6KB2 (BioGRID) [PMID 25324306]; RYR2 (HPRD) [PMID 15174051]; SACS (HPRD) [PMID 15174051]; SCAF1 (HPRD) [PMID 15174051]; SCN5A (HPRD) [PMID 15174051]; SDCBP (IntAct/BioGRID) [PMID 32296183]; SEC61B (HPRD) [PMID 15174051]; SEMA6C (HPRD) [PMID 15174051]; SERPING1 (HPRD) [PMID 15174051]; SETX (HPRD) [PMID 15174051]; SGO2 (HPRD) [PMID 15174051]; SH3BP5 (HPRD) [PMID 15174051]; SHC1 (BioGRID) [PMID 19380743]; SLA2 (HPRD) [PMID 15174051]; SLC16A11 (IntAct) [PMID 28666119]; SLC1A5 (HPRD) [PMID 15174051]; SLC25A13 (HPRD) [PMID 15174051]; SLC9A8 (HPRD) [PMID 15174051]; SMARCE1 (IntAct/BioGRID) [PMID 32296183]; SORBS3 (HPRD) [PMID 15174051]; SPAST (HPRD) [PMID 15174051]; SPATA31A7 (HPRD) [PMID 15174051]; ST13 (HPRD) [PMID 15174051].
KRT14 interacts with SYNC (BioGRID) [PMID 33961781]; TCHP (BioGRID/HPRD) [PMID 15731013, 15731016]; TFCP2 (BioGRID) [PMID 31501420]; THRAP3 (HPRD) [PMID 15174051]; TIAM1 (HPRD) [PMID 15174051]; TLN2 (HPRD) [PMID 15174051]; TMEM115 (HPRD) [PMID 15174051]; TNIP2 (BioGRID) [PMID 27609421]; TRADD (BIND/IntAct/HPRD) [PMID 11684708]; TRAPPC11 (HPRD) [PMID 15174051]; TRIM23 (BioGRID) [PMID 35844135]; TRIM26 (BioGRID) [PMID 33869196]; TRIM31 (BioGRID) [PMID 34650049]; TRIM37 (BioGRID) [PMID 33194618]; TRIM67 (BioGRID) [PMID 36215168]; TSC22D1 (HPRD) [PMID 15174051]; TTN (HPRD) [PMID 15174051]; TTPAL (HPRD) [PMID 15174051]; TTR (HPRD) [PMID 15174051]; TXLNA (BioGRID) [PMID 33961781]; UBASH3A (IntAct/BioGRID) [PMID 32296183]; UBASH3B (BioGRID) [PMID 19380743]; UBE2A (BioGRID) [PMID 28031328]; UBE2O (BioGRID) [PMID 36273042]; UFL1 (BioGRID) [PMID 32807901].
KRT14 interacts with USHBP1 (IntAct/BioGRID) [PMID 32296183]; VCP (BioGRID) [PMID 35562734]; VIRMA (BioGRID) [PMID 29507755]; WDR5 (BioGRID) [PMID 33022573]; WTAP (IntAct/BioGRID) [PMID 29507755]; YAP1 (BioGRID) [PMID 31501420]; ZNF232 (HPRD) [PMID 15174051]; ZNF292 (HPRD) [PMID 15174051]; ZRANB1 (BioGRID) [PMID 35944360]; ZUP1 (BioGRID) [PMID 29563501].
KRT14 is in a complex with KRT5 (IntAct) [PMID 14681455, 22705788, 26181054].